Organism: Homo sapiens
Source: miEAA, miRTarBase mature

microRNAs (3):
- hsa-miR-6786-3p
- hsa-miR-31-5p
- hsa-miR-605-3p

microRNA set: FOXD4
